Organism: Homo sapiens
Source: ChEA3 tissue library, pancreas
Content: genes co-expressed with the factor in samples of this tissue

Co-expressed genes (300):
CDK10, ANKS3, FBXL8, D2HGDH, AGAP5, PLA2G6, FAM156B, YJU2B, NEK8, CHKB, CCDC57, SPDYE10, ZNF276, MRI1, SYNE2, SPPL2B, RP11-231C14.4, TRPM4, VPS9D1, ZNF692, WASH6P, INTS11, RABEP2, TBC1D17, NEIL1,
DENND6B, ENOSF1, AGAP6, RGL2, WASH2P, FCSK, PHYKPL, SPSB3, TAF1C, FHIP2B, ZFTRAF1, IDUA, GGA1, HOOK2, RHOT2, SH2B1, PLA2G4B, DNASE1, KIFC2, NPIPB5, ECHDC2, TRADD, MC1R, ELMO3, MZF1,
TCF25, CLK2, ATG4B, RP11-252A24.2, ENGASE, EXD3, RPL7L1P12, LCAT, KAT2A, NPIPB3, TMEM259, AC093838.4, ARHGAP8, SLC27A1, ANKMY1, MAPK8IP3, RAB40C, WASH7P, AGAP4, SH3GL1P3, GLI4, AP1G2, LLGL2, CENPT, PNPLA7,
COG7, ULK3, AHSA2P, TEPSIN, ZBTB48, CLASRP, MROH1, PLEKHN1, GOLGB1, AFG3L1P, ZNF513, HDAC10, PCSK7, SZT2, RRN3P3, AC009237.8, ZNF785, FUT6, RASAL1, OR7E128P, CDK5RAP3, MIB2, ARFGAP1, MAN2C1, CAPN12,
ANKRD13D, PICK1, PILRB, RNPC3, TSC2, SNRNP70, ANKRD18A, AP000347.2, CFAP44, TRMT1, ARHGEF1, AKAP9, ANKRD36B, CIAO3, SHFL, CNKSR1, CROCC, UBALD1, TUBGCP6, PHKG2, CRACR2B, ING5, RP3-449O17.1, TAFAZZIN, NPIPA7,
ANKRD11, ADCY4, TMC4, POLM, SGSM3, MAU2, SIN3B, COL27A1, CCDC24, POLR2J3, PALM3, CROCCP3, RP11-616K22.1, CCNL2, CICP14, PRKRIP1, ANKZF1, SLC8B1, LIME1, SEC16B, TMEM198B, SPDYE3, NOXA1, CCDC200, TMEM63A,
TNFRSF14, SLC12A9, NPDC1, PNKP, STAT6, BICDL2, EGFL8, SYTL1, RTEL1-TNFRSF6B, AC007000.10, APBB3, MST1P2, SELENOO, DUOX1, STAG3L3, LPIN3, FO538757.1, RP11-155N3.4, ADCK5, CDK18, RP11-484D2.3, GCC2, SLC25A29, PGGHG, CCDC142,
FHOD1, LRRC75B, MIGA2, UPK3BL1, KHDC4, SFSWAP, CPSF1, ARRDC1, ACAP3, LMF1, TMC5, CAPN10, SPACA4, ADAMTS14, RP11-496H1.1, RNF207, ERN2, ZNF587, THBS3, KMT2B, PLEKHM1P1, RP11-392E22.9, DGAT1, PPP1R12C, MIR1199,
TRAF5, SPDYE16, ZMIZ2, CCDC191, LY6G5B, CABIN1, MTATP6P1, RECQL5, OSBPL7, RP11-274B21.3, C1orf159, AC005086.2, CC2D1A, PIDD1, KMT5C, GSDMB, NPEPL1, E4F1, DOCK6, LZTS2, CYP2D6, AP000347.4, CAPN3, TYK2, PPIL2,
RDH13, SPIRE2, FASTK, CSAD, SULT1A3, RBM41, IRF3, FAAH, RING1, ZNF500, DRC4, BOD1L1, ABCC10, RP11-178D12.2, RP4-800G7.2, ANKRD36, WDR90, KLC4, KLF17P1, ARHGEF10L, NPIPA1, RP13-104F24.3, SPDYE5, MKNK1, KCTD13,
ABCA7, DDX51, BAZ2B, RAB4B, MYL5, STAG3L2, OFD1, CCDC146, TSNARE1, TRPV1, MICALL2, TMEM175, LRSAM1, SIRT7, CCDC144BP, AC145212.2, ATP5MC1P3, DGKQ, PPP1R16A, ANAPC2, PSD4, DUS1L, RABL2A, SCAND2P, RP11-514P8.6,
RP11-5A19.5, SAP25, RP11-1212A22.4, ASB16, CCDC159, STK25, MYO7B, GOLGA8B, SGSM2, CTD-2583A14.11, AGAP12P, IFT172, SLC71A3P, MSH5, HSH2D, CUL9, SPDYE1, NSUN5P1, PABPC1L, LZTR1, DMPK, SPRN, STX4, PROSER3, ZNF335

Transcription factor: HSF4 (heat shock transcription factor 4)
